response to lead ion
Homo sapiens, Harmonizome dataset GO Biological Process Annotations 2025

Any process that results in a change in state or activity of a cell or an organism (in terms of movement, secretion, enzyme production, gene expression, etc.) as a result of a lead ion stimulus. (Gene Ontology, GO_0010288)

Link: http://amigo.geneontology.org/amigo/term/GO:0010288
Set type: biological process
Association: gene-biological process associations from curated gene annotations
Measurement: association by literature curation

Genes (7):
MAPT, PLSCR1, PPP1CA, PPP2CA, PPP2CB, PPP5C, SLC34A1
